hsa-miR-609
Homo sapiens, Harmonizome dataset TargetScan Predicted Nonconserved microRNA Targets

microRNA 609. microRNAs (miRNAs) are short (20-24 nt) non-coding RNAs that are involved in post-transcriptional regulation of gene expression in multicellular organisms by affecting both the stability and translation of mRNAs. miRNAs are transcribed by RNA polymerase II as part of capped and polyadenylated primary transcripts (pri-miRNAs) that can be either protein-coding or non-coding. The primary transcript is cleaved by the Drosha ribonuclease III enzyme to produce an approximately 70-nt stem-loop precursor miRNA (pre-miRNA), which is further cleaved by the cytoplasmic Dicer ribonuclease to generate the mature miRNA and antisense miRNA star (miRNA*) products. The mature miRNA is incorporated into a RNA-induced silencing complex (RISC), which recognizes target mRNAs through imperfect base pairing with the miRNA and most commonly results in translational inhibition or destabilization of the target mRNA. The RefSeq represents the predicted microRNA stem-loop. [provided by RefSeq, Sep 2009] (NCBI Entrez Gene Database, 693194)

Link: http://www.targetscan.org/cgi-bin/targetscan/vert_70/targetscan.cgi?mirg=hsa-miR-609
Set type: microRNA
Association: target gene-microRNA associations predicted using nonconserved miRNA seed sequences
Measurement: association by computational motif search

Genes (345):
PRR11, MOSPD3, LARP6, SMARCE1, DACT2, CRP, PDPK1, BMP8A, HNRNPK, SNAP47, PRKCI, UTS2, SPSB3, AQP11, ZNF326, HTATIP2, RNF4, RPL22L1, RAG2, PPP1R3A, TMEM37, CNGB3, MTRNR2L9, SLC22A2, DENND1B,
DNAAF1, STX11, CCDC140, RAD51B, MBOAT4, FSHR, DNAJC6, SNED1, ZNF805, ERBB4, M1AP, MRPS25, ME3, MID1, FXYD3, NPR3, LY6G5B, ABCC2, NOS2, CSNK1A1L, HYDIN, DRG2, CPSF7, FUT4, RBM20,
CDKN2C, EXOC4, PTGER3, CCDC93, HPS5, PKD1L1-AS1, EGFL8, RTP1, RFX4, UFM1, SIRT1, WDR74, FGFR2, PNRC2, NBR1, RASSF8, ARV1, AP2B1, CYP3A4, SLC35F6, N4BP2L1, DMXL2, ZMYM4, HTRA4, FKBP1A,
MOB3A, EOGT, ERF, SPECC1, TRPV6, RAB3IL1, TAF1L, WDR72, TRDMT1, NUTM2G, SRGAP2, ZNF398, BEND3, GRIK2, TTC33, UFL1, ARHGAP44, PXDN, AKTIP, DOK6, STARD9, C11orf21, GNG4, BRD3, FRZB,
GEM, SELE, PIGW, CCKBR, PIGM, SPICE1, MKRN2, NDST3, TNNI1, MUC6, CYFIP2, ZNF248, CPN2, PPP1R13B, PARP8, WDR26, ZNF547, FNDC10, DNAJC10, PVALB, SYS1, FAM117A, FTO, ETV3, HDGF,
UBE2D4, APOA2, DCTN3, ELOA2, SLC39A8, CTXN2, MYO6, GTF3C3, PDZRN3, USP43, ZCCHC9, FYCO1, APLF, TCF20, C8orf33, DPY19L3, ARHGEF17, PODN, BFSP2, MCM10, SYNGR1, ZNF296, TGS1, SV2B, IL4R,
INPP5F, INSR, PSMG3, MOB2, SIPA1L2, EDN3, SERPINA9, MFSD12, WNT2B, WIPF3, NDUFB4, COL6A6, RASD2, UNC13A, OGG1, DCTN4, PAX4, HSPB6, LITAF, NEK6, SND1, TRIM25, IGF2BP1, SHISA9, CRACD,
GOPC, COL1A1, ZBTB7A, SH2B3, BSDC1, SEMA4G, USP8, ADAMTSL3, CCDC88A, HAUS5, PRUNE1, CTNS, SUSD2, EPOR, AICDA, S100PBP, KIF3A, ERMAP, PKNOX1, SFRP1, POLR2E, ATP11AUN, ITFG2, PLEKHF1, ABTB3,
ZNF584, TLCD4, SRGN, LARP1, MGAT2, ETF1, IGDCC3, SSPN, DHX33, TK2, HAPLN4, MEF2A, LCE2C, IGF2, MRGPRF, BCAM, GRAMD2B, TAP1, DCUN1D5, NUDT4, CEP20, PPP1R12B, C5orf22, POMT1, PPP3R1,
IL34, ARC, GBP6, HRH2, OAS3, VPS13B, MTMR11, CD33, MS4A1, ZNF80, KAT2B, KLRK1, KLRC4-KLRK1, CPM, ABR, IRAG1, BEST1, CTSC, REV1, TEAD3, UBE2A, MLN, EIF1AD, GNAO1, TPD52,
TMED10, MYLK4, USP1, VAV1, SWT1, FYB1, IGSF10, BAZ1A, HTRA3, NARS1, COL19A1, ATG16L1, CCDC149, SP100, MTG2, SZT2, JADE1, LRRC8A, USP21, UBQLN3, CD300LB, PFAS, ACTL7A, SMCR8, BCL2L15,
SYT11, INSL3, SUN1, SLC44A2, COL3A1, SGMS2, ADAMTS18, PMS2, TM4SF18, EPHA4, ITPKC, HECW1, HACD2, TMEM80, CBFA2T2, OPRM1, C2orf42, PHACTR2, EDAR, GGACT, RB1, SH3BGRL, PCP4, GABBR2, MAMDC4,
ELP5, LHFPL3, REG4, ZFR, ATRN, WBP4, ADK, ZNF565, ZNF568, PIK3R4, LCNL1, C5orf46, TMOD3, KLB, TDRD3, ALDH1B1, PAIP2B, SLITRK4, SLC25A42, TRIM74, NUGGC, TRIM73, FGB, SETD3, MYH10,
ADAMTS9, POLR3B, SORCS1, WDFY2, GOSR2, PKD1L2, ZIC2, OPCML, TMEM129, PXT1, UBE2O, PHYKPL, DNM1L, STX8, TPM3, ZNF614, SSH3, ACBD3, RAD18, BCL11A
